CYP4Z2P (Homo sapiens): relations recorded in curated interaction databases

CYP4Z2P interacts with GABARAPL1 (IntAct) [PMID 20562859].